# Corpus callosum agenesis-neuronopathy syndrome ORPHA:1496

Organism: Homo sapiens
Source: Enrichr library Orphanet Augmented 2021
Set type: genes associated with a disease
Resource: http://www.orphadata.org/

Genes (101):
ADGRE2, ADGRE3, ADGRE4P, AGO4, AKAP13, AKNA, ANKRD44, ARHGAP9, ARRDC5, BICRAL, BIN2, C11orf21, C16orf54, CARD8, CARINH, CD84, CFLAR, CLEC12A, CLEC7A, CR1, CREBRF, CSF2RB, CSF3R, CYLD, CYTH1,
CYTH4, DENND3, DOCK8, DPEP2, EVI2B, FCAR, FCN1, FGL2, FGR, GAB3, GAPT, GIT2, GPCPD1, GPR141, GPR65, GVINP1, HACD4, HECA, HYCC2, IGSF6, IL16, IL17RA, IRAG2, ITGAX, ITSN2,
JAML, KLHL6, LILRA1, LILRA2, LILRA6, LILRB2, LRRC25, LST1, LYST, MARF1, MEFV, MNDA, MTMR3, MXD1, MYO1F, NAIP, NCF1, NCKAP1L, NLRC3, NLRP12, PARP15, PIK3CG, PLXNC1, PRAM1, PSTPIP1,
PTPRC, RASGRP4, RESF1, RICTOR, RIPOR2, SCIMP, SIGLEC10, SIRPB1, SLC11A1, SLC12A6, SMCHD1, SNRK, SNX20, SPG11, SSH2, SYNRG, TAGAP, TCP11L2, TET2, TLR1, TRAF3IP3, TUT7, UBR2, USP15, USP4,
WDFY4
